GO0050693 lbd domain binding
Mus musculus, miEAA, miRWalk GO mature

microRNAs (3):
mmu-miR-124-3p, mmu-miR-146a-5p, mmu-miR-181a-5p
